# Amacrine Cell, eye

Organism: Homo sapiens
Source: Human Reference Atlas ASCT+B tables
Organ: eye
References: https://doi.org/10.1016/j.cell.2019.01.004; https://doi.org/10.1016/j.preteyeres.2020.100844; https://doi.org/10.1002/cne.23821

Gene markers (8):
- C1QL1 (complement C1q like 1)
- C1QL2 (complement C1q like 2)
- GAD1 (glutamate decarboxylase 1)
- GAD2 (glutamate decarboxylase 2)
- SLC6A9 (solute carrier family 6 member 9)
- TFAP2A (transcription factor AP-2 alpha)
- TFAP2B (transcription factor AP-2 beta)
- TFAP2C (transcription factor AP-2 gamma)

Protein markers (3):
calbindin 1, secretagogin, glutamate decarboxylase 1

Located in: inner nuclear layer
